# FOXB2 (forkhead box B2)

Organism: Homo sapiens
Source: ChEA3 tissue library, osteoblast
Content: genes co-expressed with the factor in samples of this tissue

Co-expressed genes (300):
RP11-366M4.17, SAP18P2, HERC2P11, CTD-3051L14.13, BNIP3P9, SFT2D3, MED15P8, NF1P8, RASA4CP, RPS2P7, TFAP2B, RP11-347C12.8, SFRP2, KRT18P3, AC073310.4, NPY1R, RP11-419C19.1, PCDHA6, OR5B12, RP11-710M11.1, E2F6P4, CDC27P2, SNX18P4, AC104131.1, YBX3P1,
SH2D1A, RP3-477O4.5, ST6GAL2, FAR2P4, RP11-250H24.6, AC007312.3, NKX6-2, RP11-190G13.4, CACNA1H, DCLRE1CP1, GPR25, RP4-800M22.4, PCDHA3, RP11-220D10.1, GP1BB, RAB1C, MTATP6P19, PCDHA5, RP11-402J6.3, LAMP3, CRIPTOP2, MESTP4, TPSG1, CDX1, SEPTIN7P3,
CT47A12, TLL1, POM121L8P, PRB4, POTEF, ZSCAN1, AC010091.1, DNM3, PCDHA14, RP11-578F21.10, DCAF8L2, GLRA4, MTCO1P55, CEACAMP1, F2RL2, RP11-754I20.3, FABP5P14, SUMO2P6, RPS4Y2, IFITM5, RP5-1056L3.3, SINHCAFP1, POTEE, PBX2P1, CTD-2544L4.1,
MMP23A, FMO6P, BBOX1, RP11-549L6.2, INPP5F, IL25, ALOX5AP, AC003002.4, TNFRSF6B, BMS1P9, GPAA1P2, RP11-106M7.4, C19orf33, CALY, HBE1, RP11-288C17.1, GCNT2P1, RPS4XP15, OR51E1, RP11-560B16.5, NDST3, EXOC3L2, MIA, RP11-9D8.1, RP11-498D10.8,
PCDHA8, RP11-257K9.8, CABLES1, POU3F1, AC098831.4, STK25P1, RP11-216L13.17, MC4R, RP11-89B16.2, MMRN1, YTHDF1P1, METTL24, DLX1, RP11-329A14.1, RP3-497J21.1, RP11-326C3.4, SOX18, WDR72, DND1, RPS26P13, KRT8, SLAIN1, RASL10A, SPINK5, TLR9,
ALOX15, TAS2R10, PCDHA12, TRIM71, AC083862.6, COL4A6, CLSTN2, TSPAN5, CTD-2538A21.1, FRZB, SP8, CHAT, EVX2, OR1B1, FIBIN, RP11-1223D19.5, TNFRSF18, TPST2P1, GPR26, EGLN1P1, UNC5CL, PPP3R2, FBLL1, PCDH7, CHN1,
RP11-457D20.2, RP11-96J15.1, RAB11FIP1, PCDHB2, PGBD4P8, GS1-304P7.1, HACD2, NLRP2, ZFP42, KLF2P1, RP4-725G10.3, RP11-439I14.1, FBN2, TFEB, TBX1, TM6SF1, COL4A5, UGT2A1, HOXC12, AP000619.5, FAR2P2, RP11-187C18.4, CLUHP4, LYPLA1P3, NF1P7,
ACHE, HNRNPA1P51, PPIAP13, COL9A2, DLX2, CTD-3222D19.2, COL6A5, PVRIG2P, CALCR, F2R, CABP7, PCDH8P1, AC010900.2, RP11-432B6.3, RP11-149F8.3, HUS1B, TACSTD2, AFAP1L2, ADAD2, STK10, SLC7A4, KRT8P11, AC068137.13, ITGA4, HNRNPA3P7,
ZSWIM4, FAR2P1, GATA3, PCDHAC2, PAX3, DMD, TMEM63C, RP11-290H9.2, PAX4, CTNNA1P1, EIF1P6, RP11-346E8.1, RPL19P21, SOWAHB, GPR63, RP11-621K7.1, RP11-481K9.4, NPM1P12, MCRIP2P1, SPNS3, RP11-550F7.1, FJX1, PAPPA, PKIB, RPL26P19,
CYTH1, RP3-347M6.1, FIGNL2, RP11-162O14.1, RP11-162O14.2, RP1-37E16.12, OR2A14, AC115617.2, CAMP, GLT8D2, MDFI, MATN3, SERPINF2, RP11-402G3.3, SLC5A2, ABC12-47964100C23.1, KCTD9P2, HMGB1P20, RP11-195F19.29, SH2D3C, RP11-429P3.2, ZNF696, RP11-203I16.7, ETDB, PARP4P2,
SYT16, PCSK1N, H3P16, NCOR2, SOWAHD, UBE2F-SCLY, TMEM125, SERPINA3, CHORDC2P, NOL4L, KLHL4, RP11-146N23.1, HESX1, SLC18A3, CCR9, NT5C3AP1, RP11-101E3.5, HIF3A, B4GALNT4, PCDHAC1, AC087650.1, RP11-462H3.2, POLRMTP1, PRR15, PCDHA2,
ITM2C, JUND, DPRXP6, GLIS1, TLE4, CICP3, TRIL, PMS2P7, MEX3D, NMRK2, MTCO2P11, ACTG2, POGLUT2P1, NPFF, CD274, TRIM9, RASGRP2, PPAN-P2RY11, IMPG2, EPHA2, AKAP5, RGPD1, SAPCD2P3, RP11-359E7.3, SNRPCP5
